Disease: gastritis
Species: Saccharomyces cerevisiae S288C
Database: Alliance of Genome Resources disease annotations
Description: A stomach disease that is an inflammation of the lining of the stomach.
Identifier: DOID:4029
Synonyms: Gastritides
Parent terms: is a gastroenteritis; is a stomach disease
Child terms with annotated genes: alcoholic gastritis (1)
Evidence codes: IEA electronic annotation

Associated genes (2):
- ARC40 (Arc40p): implicated via orthology, IEA based on ARPC1B (Hsa)
- YVC1 (Yvc1p): marker via orthology, IEA based on Trpv1 (Rno)

Further genes annotated to more specific terms (1):
- GLR1 (glutathione-disulfide reductase GLR1)
